Organism: Homo sapiens
Source: Probes & Drugs

Targets (4):
- PNP (purine nucleoside phosphorylase): inhibitor
- RECQL (RecQ like helicase): biochemical pActivity 5.4
- RPL7 (ribosomal protein L7): inhibitor
- UL54: inhibitor

Compound: guanosine
